# Fasting hypoglycemia

Organism: Homo sapiens
Source: Human Phenotype Ontology gene annotations

Genes with this phenotype in their diseases (23):
- KCNJ11 (potassium inwardly rectifying channel subfamily J member 11): Autosomal dominant hyperinsulinism due to Kir6.2 deficiency (ORPHA:276580, very frequent)
- HNF4A (hepatocyte nuclear factor 4 alpha): Congenital hyperinsulinism due to HNF4A deficiency (ORPHA:263455, very frequent)
- AKT2 (AKT serine/threonine kinase 2): hypoinsulinemic hypoglycemia and body hemihypertrophy (OMIM:240900, 2/3)
- PHKG2 (phosphorylase kinase catalytic subunit gamma 2): Glycogen storage disease due to liver phosphorylase kinase deficiency (ORPHA:264580, frequent); glycogen storage disease IXc (OMIM:613027, 1/3)
- GeneID:105259599: Silver-Russell Syndrome 1 (OMIM:180860)
- PHKA2 (phosphorylase kinase regulatory subunit alpha 2): Glycogen storage disease due to liver phosphorylase kinase deficiency (ORPHA:264580, frequent)
- INSR (insulin receptor): Rabson-Mendenhall syndrome (OMIM:262190); Donohue syndrome (OMIM:246200); Donohue syndrome (ORPHA:508, very frequent); 1 more
- TBX19 (T-box transcription factor 19): congenital isolated adrenocorticotropic hormone deficiency (OMIM:201400)
- GRB10 (growth factor receptor bound protein 10): Silver-Russell syndrome due to maternal uniparental disomy of chromosome 7 (ORPHA:96182, frequent)
- SLC25A20 (solute carrier family 25 member 20): Carnitine-acylcarnitine translocase deficiency (ORPHA:159, very frequent)
- G6PC1 (glucose-6-phosphatase catalytic subunit 1): glycogen storage disease due to glucose-6-phosphatase deficiency type IA (OMIM:232200, 5/5)
- SLC2A2 (solute carrier family 2 member 2): glycogen storage disease due to GLUT2 deficiency (OMIM:227810, 3/3); Fanconi-Bickel syndrome (ORPHA:2088, frequent)
- SECISBP2 (SECIS binding protein 2): Short stature-delayed bone age due to thyroid hormone metabolism deficiency (ORPHA:171706, occasional)
- PHKB (phosphorylase kinase regulatory subunit beta): Glycogen storage disease due to liver and muscle phosphorylase kinase deficiency (ORPHA:79240, frequent)
- SLC1A1 (solute carrier family 1 member 1): dicarboxylic aminoaciduria (OMIM:222730)
- IGF2 (insulin like growth factor 2): Silver-Russell Syndrome 1 (OMIM:180860)
- PCK1 (phosphoenolpyruvate carboxykinase 1): phosphoenolpyruvate carboxykinase deficiency, cytosolic (OMIM:261680)
- HNF1A (HNF1 homeobox A): Hyperinsulinism due to HNF1A deficiency (ORPHA:324575, frequent)
- GYS2 (glycogen synthase 2): glycogen storage disorder due to hepatic glycogen synthase deficiency (OMIM:240600)
- IARS2 (isoleucyl-tRNA synthetase 2, mitochondrial): Cataract-growth hormone deficiency-sensory neuropathy-sensorineural hearing loss-skeletal dysplasia syndrome (ORPHA:436174, very frequent)
- ABCC8 (ATP binding cassette subfamily C member 8): Autosomal dominant hyperinsulinism due to SUR1 deficiency (ORPHA:276575, very frequent)
- FBP1 (fructose-bisphosphatase 1): Fructose-1,6-bisphosphatase deficiency (ORPHA:348, frequent)
- GCDH (glutaryl-CoA dehydrogenase): Glutaryl-CoA dehydrogenase deficiency (ORPHA:25, occasional)

Identifier: HP:0003162
Synonyms: Low blood sugar when fasting
Parent terms: is a Hypoglycemia
